Organism: Homo sapiens
Source: DGIdb

Targets (18):
- GABRP (gamma-aminobutyric acid type A receptor subunit pi): positive modulator; ChEMBL
- GABRA6 (gamma-aminobutyric acid type A receptor subunit alpha6): positive modulator; ChEMBL
- GABRE (gamma-aminobutyric acid type A receptor subunit epsilon): positive modulator; ChEMBL
- GABRB2 (gamma-aminobutyric acid type A receptor subunit beta2): positive modulator; ChEMBL
- GABRG3 (gamma-aminobutyric acid type A receptor subunit gamma3): positive modulator; ChEMBL
- GABRQ (gamma-aminobutyric acid type A receptor subunit theta): positive modulator; ChEMBL
- GABRA3 (gamma-aminobutyric acid type A receptor subunit alpha3): positive modulator; ChEMBL, TdgClinicalTrial
- GABRG2 (gamma-aminobutyric acid type A receptor subunit gamma2): positive modulator; ChEMBL
- GABRB1 (gamma-aminobutyric acid type A receptor subunit beta1): positive modulator; ChEMBL
- GABRA2 (gamma-aminobutyric acid type A receptor subunit alpha2): positive modulator; ChEMBL, TdgClinicalTrial
- GABRA1 (gamma-aminobutyric acid type A receptor subunit alpha1): positive modulator; ChEMBL, TdgClinicalTrial
- GABRB3 (gamma-aminobutyric acid type A receptor subunit beta3): positive modulator; ChEMBL
- GABRG1 (gamma-aminobutyric acid type A receptor subunit gamma1): positive modulator; ChEMBL
- GABRD (gamma-aminobutyric acid type A receptor subunit delta): positive modulator; ChEMBL
- CYP3A5 (cytochrome P450 family 3 subfamily A member 5): PharmGKB
- GABRA4 (gamma-aminobutyric acid type A receptor subunit alpha4): positive modulator; ChEMBL
- GABRA5 (gamma-aminobutyric acid type A receptor subunit alpha5): positive modulator; ChEMBL, TdgClinicalTrial
- TSPO (translocator protein): TTD, TdgClinicalTrial

Compound: ESZOPICLONE
